Organism: Homo sapiens
Source: GenCC gene-disease validity submissions

Genes (1):
- F2 (coagulation factor II, thrombin): definitive (autosomal dominant, ClinGen) PMID:8916933 PMID:9669991; strong (autosomal dominant, Genomics England PanelApp); strong (autosomal dominant, Labcorp Genetics (formerly Invitae)) PMID:4001558 PMID:12529095; strong (autosomal dominant, PanelApp Australia) PMID:30297698

Disease: thrombophilia due to thrombin defect
Identifier: MONDO:0008559
